# positive regulation of determination of dorsal identity

Organism: Drosophila melanogaster
Source: Gene Ontology annotations
Aspect: biological process
Evidence codes: IMP mutant phenotype

Any process that activates or increases the frequency, rate or extent of determination of dorsal identity.

Genes annotated directly (1):
- tral (trailer hitch): involved in, IMP PMID:16256742

Identifier: GO:2000017
Parent terms: is a positive regulation of developmental process; is a positive regulation of multicellular organismal process; is a regulation of determination of dorsal identity
Regulates: positively regulates determination of dorsal identity
